Organism: Mus musculus
Source: CellMarker 2.0
Tissue: Fetal kidney
Condition: normal

Marker genes (7):
- Anpep (alanyl aminopeptidase, membrane): experiment (PMID 30789893)
- Cldn1 (claudin 1): experiment (PMID 30789893)
- Cldn2 (claudin 2): experiment (PMID 30789893)
- Cubn (cubilin): experiment (PMID 30789893)
- Lrp2 (low density lipoprotein receptor-related protein 2): experiment (PMID 30789893)
- Slc13a1 (solute carrier family 13 (sodium/sulfate symporters), member 1): experiment (PMID 30789893)
- Slc34a1 (solute carrier family 34 (sodium phosphate), member 1): experiment (PMID 30789893)

Cell type: Early proximal tubule cell, Fetal kidney
Papers: Single-cell transcriptomics reveals gene expression dynamics of human fetal kidney development. PLoS biology 2019 (PMID 30789893)
